Organism: Arabidopsis thaliana
Source: Plant Cistrome DAP-seq (O'Malley et al. 2016)
Assay: DAP-seq on native, methylated leaf genomic DNA
Peaks: 239
Target rule: peak summit from 1,000 bp upstream to 200 bp downstream of the gene start

Genes with a peak near their start (11):
AT2G01023, AT2G02700, AT2G08986, AT4G05553, AT1G40083, AT2G11773, AT5G39590, AT2G48160, AT1G40390, AT2G01010, AT5G10340

Regulon: AT4G12670 binding targets
Family: MYBrelated
Product: Homeodomain-like superfamily protein
GEO sample: GSM1925497
